Organism: Homo sapiens
Source: Probes & Drugs

Targets (7):
- CHRM1 (cholinergic receptor muscarinic 1): cellular pActivity 6.4
- CHRM5 (cholinergic receptor muscarinic 5): cellular pActivity 5.8
- DRD2 (dopamine receptor D2): biochemical pActivity 9.3
- DRD3 (dopamine receptor D3): biochemical pActivity 8.9
- HTR1A (5-hydroxytryptamine receptor 1A): biochemical pActivity 7.3
- HTR2A (5-hydroxytryptamine receptor 2A): biochemical pActivity 8.5
- KCNH2 (potassium voltage-gated channel subfamily H member 2): biochemical pActivity 7.1

Compound: PD218304
